Organism: Arabidopsis thaliana
Source: AGRIS AtRegNet

Confirmed direct targets, PMID 25533953 (2):
- 4CL1 (4-coumarate:CoA ligase 1)
- HCT (hydroxycinnamoyl-CoA shikimate/quinate hydroxycinnamoyl transferase)

Transcription factor: MYB13 (AT1G06180)
